# angiokeratoma

Organism: Homo sapiens
Source: Alliance of Genome Resources disease annotations
Evidence codes: IAGP association of genotype and phenotype

A vascular, horny neoplasm of the skin characterized by TELANGIECTASIS and secondary epithelial changes including acanthosis and hyperkeratosis.

Associated genes (1):
- NAGA (alpha-N-acetylgalactosaminidase): implicated, IAGP PMID:8040340

Identifier: DOID:479
Synonyms: angiokeratoma of skin; Angiokeratomas; cutaneous angiokeratoma; skin angiokeratoma
Parent terms: is a skin hemangioma; is a Vascular Tissue Neoplasms
